positive regulation of cytokinesis
Canis lupus familiaris, Gene Ontology annotations

Any process that activates or increases the frequency, rate or extent of the division of the cytoplasm of a cell, and its separation into two daughter cells.

Identifier: GO:0032467
Synonyms: up regulation of cytokinesis; up-regulation of cytokinesis; upregulation of cytokinesis
Parent terms: is a regulation of cytokinesis; is a positive regulation of cell division; is a positive regulation of cell cycle process
Regulates: positively regulates cytokinesis
Child terms with annotated genes: positive regulation of mitotic cytokinesis (7)
Aspect: biological process
Evidence codes: IBA biological aspect of ancestor; IEA electronic annotation; ISS sequence or structural similarity

Genes annotated directly (6):
- CDC14A (cell division cycle 14A): involved in, IBA
- CDC42 (cell division cycle 42): involved in, ISS
- CENPV (centromere protein V): involved in, IBA; IEA
- CSPP1 (centrosome and spindle pole associated protein 1): involved in, IEA; IBA
- MAP10 (microtubule associated protein 10): involved in, IBA; IEA
- RHOA (ras homolog family member A): involved in, ISS

Genes annotated directly: involved in, IEA (14):
CIT, CXCR5, DRD2, DRD3, ECT2, KIF14, KIF20B, PKP4, PRKCE, RACGAP1, RXFP3, SPAST, SSTR5, TAS1R2

Further genes annotated to more specific terms (5):
- EXOC7 (exocyst complex component 7)
- NUP62 (nucleoporin 62)
- RAB11A (RAB11A, member RAS oncogene family)
- RAB11FIP3 (RAB11 family interacting protein 3)
- WNK1 (WNK lysine deficient protein kinase 1)
